# ETS1 (human) (part 2 of 2)

Organism: Homo sapiens
Source: Enrichr library TRANSFAC and JASPAR PWMs
Set type: genes with a predicted binding motif of a transcription factor near the promoter
Resource: http://jaspar.genereg.net/html/DOWNLOAD/

Genes, continued:
MGC16275, MGC45800, MGMT, MGP, MGST1, MGST2, MIB2, MICAL2, MICB, MICU2, MID1, MID1IP1, MID2, MIER1, MIER2, MILR1, MINDY3, MINDY4, MIR101-2, MIR105-1, MIR10B, MIR1193, MIR1205, MIR1225, MIR1234,
MIR1245A, MIR1251, MIR1258, MIR125B1, MIR1260B, MIR1272, MIR1277, MIR148B, MIR1537, MIR15A, MIR181A2, MIR181C, MIR1908, MIR190B, MIR1911, MIR1915, MIR1915HG, MIR195, MIR196A1, MIR196B, MIR200B, MIR211, MIR2110, MIR2113, MIR22,
MIR221, MIR222, MIR2861, MIR300, MIR302D, MIR30A, MIR30C2, MIR3119-2, MIR3120, MIR3126, MIR3129, MIR3130-1, MIR3143, MIR3150B, MIR3152, MIR3173, MIR3175, MIR3187, MIR3188, MIR31HG, MIR32, MIR320C1, MIR340, MIR346, MIR3609,
MIR3612, MIR3615, MIR3648-1, MIR3675, MIR3679, MIR3685, MIR3687, MIR374B, MIR377, MIR383, MIR3936, MIR3942, MIR4275, MIR4281, MIR4294, MIR4296, MIR4299, MIR4301, MIR4318, MIR4319, MIR448, MIR449A, MIR450B, MIR454, MIR487A,
MIR490, MIR500B, MIR520D, MIR520H, MIR548AA2, MIR548C, MIR548D2, MIR548F2, MIR548F4, MIR548H3, MIR548I1, MIR548I2, MIR548I3, MIR553, MIR556, MIR559, MIR573, MIR577, MIR586, MIR590, MIR593, MIR599, MIR610, MIR613, MIR615,
MIR618, MIR620, MIR622, MIR630, MIR638, MIR648, MIR670, MIR7-2, MIR744, MIR766, MIR767, MIR9-1, MIR920, MIR92A2, MIR934, MIR936, MITF, MKLN1, MKNK1, MKRN3, MLH1, MLL4, MLLT10, MLLT6, MMADHC,
MME, MMP15, MMP19, MMP20, MMP27, MMP3, MMP8, MMRN2, MNT, MOB3C, MOB4, MOCS2, MORN1, MORN2, MORN4, MOSMO, MOSPD3, MOV10L1, MOXD1, MPDU1, MPDZ, MPG, MPHOSPH6, MPHOSPH9, MPPED1,
MPPED2, MPST, MPV17, MRAP2, MRFAP1, MRGPRX4, MRM1, MRNIP, MROH7, MROH7-TTC4, MROH9, MRPL12, MRPL19, MRPL27, MRPL35, MRPL49, MRPL57, MRPL58, MRPS10, MRPS11, MRPS15, MRPS21, MRPS26, MRPS33, MS4A14,
MS4A3, MS4A7, MSANTD3, MSH2, MSH5, MSH5-SAPCD1, MSH6, MSI1, MSI2, MSL3, MSLN, MSLNL, MSMO1, MST1, MSTO1, MSTO2P, MSX2, MT1DP, MT1G, MT1H, MTA3, MTCH1, MTERF2, MTHFR, MTIF2,
MTMR6, MTMR7, MTMR8, MTMR9, MTRF1, MTRF1L, MTRNR2L1, MTRNR2L4, MTRR, MTURN, MTUS1, MTUS2, MTX1, MTX2, MTX3, MUC12, MUTYH, MYADM, MYB, MYEOV, MYF5, MYH15, MYH7B, MYL12B, MYL4,
MYMK, MYNN, MYO15A, MYO18B, MYO19, MYO1C, MYO1E, MYO1H, MYO5A, MYO5B, MYO5C, MYO7A, MYOCD, MYOM3, MYOZ2, MYPOP, MYRIP, MZB1, NAA50, NACA, NACA4P, NADK, NADK2, NAGA, NAIF1,
NANOS2, NANP, NAP1L2, NAP1L6P, NAPA, NAPRT, NARS1, NARS2, NAT1, NAT16, NAT8, NAV1, NAV2, NAXD, NAXE, NBEA, NBPF14, NCALD, NCAPH2, NCEH1, NCF2, NCK2, NCKAP1, NCKAP1L, NCKIPSD,
NCLN, NCOA3, NCOA6, NCOR1, NCS1, NDC80, NDFIP2, NDNF, NDRG2, NDRG4, NDST3, NDUFA5, NDUFAF1, NDUFAF3, NDUFB1, NDUFB7, NDUFS2, NDUFS3, NEB, NECTIN3, NEDD4L, NEDD8, NEDD8-MDP1, NEDD9, NEK4,
NEK5, NEK6, NELL1, NENF, NET1, NEU1, NEURL1, NEURL1B, NEURL3, NEUROD2, NEXMIF, NEXN, NFATC1, NFATC3, NFE2, NFE2L2, NFIA, NFKB2, NFKBIZ, NFS1, NFU1, NFX1, NFYA, NFYB, NFYC,
NGFR, NGLY1, NHEJ1, NHERF1, NHERF2, NHP2, NHSL2, NIBAN1, NICN1, NICOL1, NIF3L1, NIPSNAP2, NIPSNAP3A, NKAPD1, NKD2, NKG7, NKIRAS2, NKX2-3, NKX6-1, NKX6-2, NLGN4Y, NLRP4, NMT2, NMU, NMUR1,
NMUR2, NOCT, NOD2, NOL7, NOS1, NOS2, NOTCH4, NOX5, NOXO1, NPAS2, NPBWR2, NPC1, NPC2, NPHP3-AS1, NPNT, NPR2, NPR3, NPRL2, NPRL3, NPTX1, NPVF, NPY5R, NQO2, NR0B2, NR1D1,
NR1H3, NR2F1-AS1, NR2F2, NR2F6, NR3C1, NR4A1, NR4A2, NRAP, NRCAM, NRG3, NRIP2, NRIP3, NRK, NRL, NRN1, NRXN1, NRXN2, NRXN3, NSD1, NSF, NSFP1, NSG2, NSMAF, NSMCE4A, NSUN3,
NSUN4, NSUN5P2, NT5C1A, NT5C1B, NT5C1B-RDH14, NT5DC3, NTAN1, NTF3, NTF4, NTM, NTN4, NTNG1, NTRK3, NUCB2, NUCLEOLIN, NUDC, NUDCD1, NUDT14, NUDT8, NUDT9, NUMA1, NUP107, NUP188, NUP210, NUP37,
NUP43, NUP50, NUP58, NUP62, NUSAP1, NUTM2A, NUTM2F, NUTM2G, NXNL1, NXPE1, NXPE4, NXPH3, NXT2, OAS1, OAZ3, OBSCN, OCA2, OCEL1, OCIAD1, OCLN, ODAD2, ODC1, ODF1, ODR4, ODZ3,
OGDHL, OGFOD1, OGFRL1, OLFML1, OLFML3, OLIG3, OLMALINC, OPN4, OPN5, OPRD1, OR10A4, OR10A5, OR10AD1, OR10G4, OR10P1, OR10X1, OR12D3, OR1E1, OR1E2, OR2A1, OR2A2, OR2A42, OR2A9P, OR2AG1, OR2AK2,
OR2B2, OR2D3, OR2G6, OR2H2, OR2L1P, OR2S2, OR2V2, OR3A3, OR4A5, OR4C16, OR4C45, OR4D2, OR4D5, OR4K15, OR4Q3, OR4X2, OR51G1, OR51Q1, OR51T1, OR52A1, OR52B2, OR52E2, OR52H1, OR52N1, OR5A2,
OR5B12, OR5F1, OR5I1, OR5L1, OR5L2, OR5M8, OR5V1, OR6A2, OR6B1, OR6B2, OR6C4, OR6C74, OR6Q1, OR8A1, OR8J1, OR8J3, OR8K1, OR8K5, OR8U1, OR8U8, OR9A4, OR9G4, OR9Q1, ORC5, OSBP,
OSBPL3, OSGEPL1, OSGIN1, OST4, OSTCP1, OTUD7A, OTX2, OTX2-AS1, OVGP1, OVOL2, OXER1, OXSR1, OXTR, P2RX1, P2RX6, P2RY10, P2RY14, P2RY2, P3H2, P4HA3, P4HB, PA2G4, PABIR3, PABPC3, PABPC4,
PABPC4L, PACC1, PACSIN3, PADI1, PADI2, PADI3, PADI4, PAFAH1B1, PAFAH2, PAG1, PAGE2, PAK2, PAK3, PAK6, PALB2, PALD1, PALLD, PALM, PALS1, PAN2, PANK1, PAPOLB, PAQR3, PARK7, PARP12,
PARP14, PARP16, PARP3, PARP8, PARVB, PATE4, PAX1, PAX5, PAX8, PAXIP1, PAXX, PBX3, PCBP2, PCBP4, PCDH11X, PCDH8, PCDHA1, PCDHAC2, PCDHB12, PCDHB4, PCDHB9, PCDHGA1, PCDHGA4, PCDHGA9, PCED1B,
PCGF1, PCM1, PCMTD1, PCNX2, PCNX3, PCP4L1, PCSK1, PCSK5, PCSK7, PDCD2, PDCD6IP, PDE11A, PDE1C, PDE2A, PDE4A, PDE4C, PDE4D, PDE4DIP, PDE5A, PDE6A, PDE6H, PDE7A, PDE7B, PDE8B, PDF,
PDGFA, PDGFB, PDHA1, PDIA4, PDIK1L, PDK2, PDLIM2, PDLIM4, PDS5B, PDX1, PDXP, PDZD11, PDZK1IP1, PDZRN4, PEA15, PEDS1, PEDS1-UBE2V1, PEG3, PER2, PES1, PEX10, PEX11B, PEX14, PEX2, PEX5,
PEX5L, PFKFB1, PFKFB2, PFKFB4, PFN1P2, PGAM1, PGAM2, PGAM4, PGAP2, PGAP4, PGBD1, PGBD2, PGC, PGGHG, PGM3, PGPEP1L, PHACTR4, PHAF1, PHB2, PHC2, PHF10, PHF11, PHF12, PHF21B, PHF23,
PHF8, PHGR1, PHIP, PHKA2, PHLDA1, PHLDA2, PHLDB1, PHLDB2, PHLPP2, PHOX2A, PIAS4, PIBF1, PIERCE1, PIGA, PIGC, PIGM, PIGX, PIH1D2, PIK3AP1, PIK3CD, PIK3R1, PIK3R3, PIK3R4, PIKFYVE, PILRA,
PILRB, PIM1, PIP4P2, PITPNM1, PITX1, PKDCC, PKIG, PKLR, PKMYT1, PKN3, PKP1, PKP2, PKP3, PKP4, PLA1A, PLA2G12A, PLA2G12B, PLA2G15, PLA2G4D, PLA2G4F, PLA2G5, PLA2G6, PLA2R1, PLAAT2, PLAAT3,
PLAGL1, PLAU, PLBD2, PLCD1, PLCL1, PLCL2, PLD1, PLD4, PLD5, PLEC, PLEK, PLEK2, PLEKHA1, PLEKHA5, PLEKHB1, PLEKHF1, PLEKHG4, PLEKHG5, PLEKHJ1, PLEKHN1, PLEKHS1, PLGLB1, PLGLB2, PLGRKT, PLK4,
PLN, PLPP3, PLPP5, PLPP7, PLPPR3, PLPPR5, PLRG1, PLS1, PLSCR1, PLSCR4, PLSCR5, PLXNA4, PLXNB1, PMEL, PMP22, PMVK, PNCK, PNKP, PNLDC1, PNMA8A, PNPLA4, PNPLA6, PNPT1, PODN, POFUT1,
POGLUT1, POLD2, POLE4, POLK, POLN, POLR1B, POLR1G, POLR2I, POLR2J2, POMGNT1, POP1, POPDC1, POR, POTEB, POTEG, POTEH, POTEM, POU2AF2, POU2AF3, POU2F1, POU3F1, POU3F3, POU4F3, POU5F2, PPA1,
PPAN, PPAN-P2RY11, PPARGC1B, PPFIA1, PPHLN1, PPIA, PPIB, PPIE, PPIEL, PPIG, PPIL2, PPM1A, PPM1B, PPM1G, PPME1, PPP1CC, PPP1R12A, PPP1R12B, PPP1R16B, PPP1R18, PPP1R1A, PPP1R35, PPP1R3A, PPP2CA, PPP2R1B,
PPP2R2C, PPP2R2D, PPP2R3B, PPP2R3C, PPP2R5C, PPP3CB, PPP4C, PPP4R3A, PPT2, PPTC7, PPY, PQBP1, PRAME, PRAMEF16, PRAMEF17, PRAMEF7, PRAP1, PRB4, PRDM16-DT, PRDM8, PRELID1, PREPL, PRICKLE1, PRIM2, PRIMA1,
PRKAA1, PRKACB, PRKACG, PRKAG1, PRKAG2, PRKAR1A, PRKAR1B, PRKAR2A, PRKCE, PRKCH, PRKD2, PRKG1, PRKY, PRMT6, PRND, PROP1, PROS1, PROSER3, PRPF3, PRPF40A, PRPF40B, PRPF6, PRPS1L1, PRR14, PRR15L,
PRR16, PRR20A, PRR20B, PRR20C, PRR20D, PRR20E, PRR34, PRR35, PRR4, PRR5, PRR7, PRRC2A, PRRG3, PRRX1, PRSS1, PRSS23, PRSS3, PRSS35, PRSS57, PRTG, PRXL2A, PRXL2C, PSG4, PSMA3-AS1, PSMB1,
PSMB8, PSMC1, PSMC5, PSMD6, PSME4, PSMG1, PSMG2, PSPC1, PTAFR, PTBP1, PTBP3, PTCD3, PTCH1, PTCH2, PTGDR, PTGDS, PTGES, PTGR3, PTGS2, PTH1R, PTHLH, PTK2B, PTK6, PTMA, PTN,
PTP4A2, PTPA, PTPN1, PTPN12, PTPN14, PTPN3, PTPRD, PTPRE, PTPRG, PTPRH, PTPRK, PTPRS, PTTG1IP, PTTG2, PURA, PURG, PUS1, PUS7L, PWWP2B, PXDN, PXN, PYCARD, PYCR1, PYDC2, PYGM,
PYGO2, PYY, QRFPR, QRICH1, QRICH2, QTGAL, QTRT2, R3HCC1, R3HDML, RAB10, RAB13, RAB14, RAB15, RAB21, RAB23, RAB26, RAB28, RAB33B, RAB36, RAB37, RAB3A, RAB3GAP1, RAB40C, RAB43, RAB9BP1,
RABGGTA, RABL3, RABL6, RAD17, RAD18, RAD50, RADIL, RADX, RAE1, RALB, RALBP1, RAMAC, RANBP1, RANBP3L, RAP1GAP, RAPGEF3, RARRES1, RARRES2, RARS2, RASAL1, RASAL2, RASAL3, RASGRF1, RASGRF2, RASIP1,
RASL10A, RASL12, RASSF5, RASSF7, RASSF9, RAVER2, RB1CC1, RBBP7, RBCK1, RBFA, RBFOX1, RBFOX3, RBKS, RBM12B, RBM17, RBM22, RBM24, RBM42, RBM46, RBMY2EP, RBP4, RBPJ, RBPJL, RBX1, RCHY1,
RCN1, RCOR1, RCSD1, RDH8, REDIC1, REG4, RELT, REM2, RER1, REX1BD, REXO1L1P, REXO1L2P, REXO6P, RFC3, RFC5, RFLNB, RFNG, RFPL2, RFPL3, RFX2, RFX3, RFX4, RFXANK, RGL2, RGMA,
RGPD5, RGS1, RGS10, RGS19, RGS3, RGS4, RGS6, RGS7BP, RGS9BP, RHBDF2, RHBDL3, RHOB, RHOBTB1, RHOBTB2, RHOBTB3, RHOH, RIBC1, RILPL1, RILPL2, RIMKLB, RIMS3, RIN1, RIN3, RIOK3, RIOX2,
RIPOR3, RIPPLY2, RMND5A, RNASE8, RNASEL, RND1, RNF103-CHMP3, RNF114, RNF133, RNF138, RNF146, RNF149, RNF169, RNF183, RNF19A, RNF212, RNF25, RNF39, RNF41, RNF5P1, RNFT2, RNPC3, RNPEP, RNU12, ROBO2,
ROM1, ROPN1B, ROR2, RORA, RORC, RP2, RPA1, RPA2, RPGR, RPL10A, RPL13AP20, RPL19, RPL23AP64, RPL26, RPL29P2, RPL3, RPL31P11, RPL32, RPL32P3, RPL35, RPL38, RPL9, RPLP0, RPP21, RPPH1,
RPRD1A, RPS10, RPS10-NUDT3, RPS13, RPS17, RPS24, RPS27A, RPS2P32, RPS4X, RPS4Y1, RPS6KA1, RPS6KA2, RPS6KA5, RPS6KC1, RPTOR, RRAGC, RRAGD, RRAS, RRM2, RRN3P2, RRP1, RRS1, RSAD2, RSPH4A, RSPO2,
RSRP1, RSU1, RTCA, RTCB, RTF2, RTL10, RTL4, RTL6, RTL9, RTN1, RTN4, RTN4IP1, RTP3, RTP4, RTP5, RTTN, RUBCN, RUFY2, RUFY3, RUMY2, RUMY4, RUNX1, RUNX1T1, RUSC1, RUSC2,
RYK, S100A1, S100A11, S100A13, S100A14, S100A3, S100A4, S100A7A, S100A7P3, S100A8, S100B, S100PBP, S1PR1, S1PR3, SAA1, SAA3P, SACK1E, SALL2, SAMD1, SAMD13, SAMD14, SAMD4A, SAPCD1, SARDH, SARNP,
SART3, SATB2, SBDS, SBNO2, SCAF1, SCAF11, SCAMP1, SCAMP3, SCARA3, SCARB2, SCARNA18, SCARNA3, SCCPDH, SCFD2, SCGB1A1, SCGB1D4, SCGB2A2, SCIN, SCN1B, SCN3A, SCN8A, SCNN1A, SCRIB, SCRN1, SCYL2,
SDC1, SDC4P, SDCBP2, SDF2, SDHAP1, SDHAP3, SDK2, SDSL, SEC14L1, SEC23B, SEC24B, SEC61A1, SEC61G, SEC62, SECISBP2L, SEL1L3, SELENOF, SELENOP, SELENOT, SELENOW, SELPLG, SEMA3B, SEMA3D, SEMA3F, SEMA3G,
SEMA4A, SEMA4C, SEMA4F, SEMA6D, SENP1, SENP3, SENP8, SEPTIN10, SEPTIN12, SEPTIN9, SERHL2, SERP2, SERPINA11, SERPINB1, SERPINB11, SERPINC1, SERPINE2, SERPINI1, SERTAD3, SESN2, SETD4, SETMAR, SEZ6L, SEZ6L2, SF3B1,
SFN, SFR1, SFRP5, SFTA3, SFTPC, SFTPD, SFXN1, SFXN4, SFXN5, SGK1, SGPP2, SH2B1, SH2B3, SH2D1A, SH2D1B, SH2D2A, SH2D3C, SH3BP1, SH3BP2, SH3GL1, SH3GL1P1, SH3PXD2B, SHANK2, SHCBP1, SHFL,
SHLD1, SHLD2P1, SHLD2P3, SHROOM3, SIAE, SIAH2, SIAH3, SIGLEC10, SIGLEC15, SIGLEC5, SIGLEC6, SIK1, SILC1, SIM2, SIN3A, SIRAL1, SIRAL2, SIRPA, SIRT1, SIRT6, SIX6, SKP1, SLA, SLAMF7, SLC12A1,
SLC12A2, SLC12A6, SLC12A8, SLC13A2, SLC13A3, SLC15A3, SLC15A5, SLC16A10, SLC16A2, SLC17A6, SLC17A7, SLC19A1, SLC19A3, SLC1A3, SLC1A5, SLC22A1, SLC22A11, SLC22A12, SLC22A20P, SLC23A1, SLC24A3, SLC25A10, SLC25A2, SLC25A20, SLC25A26,
SLC25A28, SLC25A3, SLC25A35, SLC25A3P1, SLC25A45, SLC25A46, SLC25A48, SLC25A51P1, SLC25A52, SLC26A1, SLC26A4, SLC26A6, SLC26A9, SLC27A2, SLC27A4, SLC27A6, SLC28A1, SLC28A3, SLC2A1, SLC2A7, SLC30A2, SLC30A7, SLC31A1, SLC31A2, SLC33A2,
SLC35A2, SLC35A3, SLC35A5, SLC35B2, SLC35B4, SLC35C1, SLC35D3, SLC35D4, SLC35F6, SLC36A4, SLC37A2, SLC38A1, SLC38A11, SLC38A2, SLC38A4, SLC38A6, SLC39A2, SLC3A2, SLC41A1, SLC41A3, SLC43A3, SLC46A2, SLC4A11, SLC4A3, SLC4A5,
SLC4A7, SLC5A1, SLC5A11, SLC5A6, SLC5A8, SLC66A1LP, SLC67A1, SLC67A2, SLC6A6, SLC7A11, SLC7A2, SLC7A9, SLC8A2, SLC8A3, SLC9A4, SLC9D1, SLCO1C1, SLCO2A1, SLCO2B1, SLCO3A1, SLCO5A1, SLF1, SLFN5, SLFNL1, SLIT3,
SLITRK3, SLITRK4, SLMAP, SLX4, SLX4IP, SMAD1, SMAD5, SMAD7, SMAP2, SMARCAL1, SMARCC2, SMARCD1, SMARCD3, SMARCE1, SMC2, SMIM12, SMIM19, SMIM21, SMOC2, SMPDL3B, SMR3B, SMUG1, SNAI1, SNAI2, SNAP23,
SNAPC4, SNCAIP, SNHG12, SNHG28, SNHG4, SNHG6, SNIP1, SNN, SNORA10, SNORA11B, SNORA14B, SNORA15, SNORA19, SNORA25, SNORA26, SNORA3A, SNORA3B, SNORA4, SNORA40, SNORA41, SNORA47, SNORA50A, SNORA63, SNORA8, SNORA80E,
SNORA81, SNORD10, SNORD113-6, SNORD114-16, SNORD114-18, SNORD114-28, SNORD114-3, SNORD114-30, SNORD115-10, SNORD115-11, SNORD115-17, SNORD115-18, SNORD115-19, SNORD115-25, SNORD115-26, SNORD115-29, SNORD115-31, SNORD115-36, SNORD115-40, SNORD115-43, SNORD116-12, SNORD116-13, SNORD116-18, SNORD2, SNORD23,
SNORD25, SNORD30, SNORD36A, SNORD36B, SNORD42A, SNORD45A, SNORD50A, SNORD51, SNORD54, SNORD6, SNORD98, SNRPC, SNTA1, SNU13, SNX10, SNX12, SNX17, SNX20, SNX22, SNX25, SNX33, SNX4, SOAT1, SOAT2, SOCS1,
SOCS7, SORBS2, SORCS3, SORT1, SOWAHC, SOX10, SOX14, SOX30, SP1, SP110, SP140L, SP6, SPACA6, SPACA7, SPAG17, SPAG8, SPAM1, SPANXA1, SPANXN3, SPATA12, SPATA31D1, SPCS1, SPDL1, SPDYE8, SPEG,
SPG11, SPG21, SPHK1, SPHK2, SPHKAP, SPI1, SPICE1, SPIDR, SPIN2B, SPINK1, SPINK5, SPINT1, SPINT2, SPIRE1, SPMAP2, SPMIP4, SPMIP7, SPPL3, SPRED1, SPRED2, SPRR1B, SPRR2C, SPRR2G, SPSB2, SPTAN1,
SPTBN4, SPTSSB, SPTY2D1, SRCIN1, SRD5A1, SREBF2, SRR, SRXN1, SS18, SS18L2, SSBP3, SSC4D, SSC5D, SSH1, SSH2, SSH3, SSMEM1, SSNA1, SST, SSTR4, SSTR5, SSX3, SSX4, SSX4B, SSX5,
ST20, ST20-AS1, ST3GAL4, ST6GAL1, ST6GALNAC1, ST6GALNAC4, ST7L, ST8SIA1, ST8SIA4, STAB2, STAC2, STAM, STAMBP, STAMBPL1, STARD13, STARD6, STAT1, STAT2, STAT4, STAT5B, STAT6, STC1, STH, STIM2, STIMATE,
STIMATE-MUSTN1, STK11, STK11IP, STK17B, STK33, STN1, STON2, STPG1, STRA13, STRC, STT3B, STX12, STX16, STX16-NPEPL1, STX17, STX18, STX8, STXBP2, STXBP3, STXBP5L, STXBP6, STYK1, STYXL2, SUB1, SUCLA2,
SUGP1, SULF2, SULT1B1, SULT1C4, SULT6B1, SUMF1, SUMO4, SUPT20HL2, SUPT5H, SURF1, SUSD4, SVIL, SVOP, SVOPL, SWT1, SYAP1, SYBU, SYCP1, SYN2, SYNCRIP, SYNE2, SYNE4, SYNJ1, SYNJ2BP, SYNJ2BP-COX16,
SYNPO, SYNPR, SYNRG, SYP, SYS1-DBNDD2, SYT1, SYT11, SYT15, SYT16, SYT2, SYT6, SYT9, SYTL2, SZT2, TAAR1, TAAR2, TAAR3P, TAAR8, TAB2, TAB3, TACC2, TACR1, TADA2A, TADA3, TAF11,
TAF1A, TAF4B, TAF8, TAF9B, TAFA5, TAKR, TAMM41, TAOK2, TAOK3, TARS3, TAS1R1, TAS2R10, TAS2R13, TAS2R19, TAS2R30, TAS2R46, TAS2R5, TAS2R7, TATDN2, TATDN3, TAX1BP1, TBATA, TBC1D14, TBC1D15, TBC1D19,
TBC1D25, TBC1D8B, TBC1D9, TBCB, TBL1X, TBL3, TBPL1, TBPL2, TBX10, TBX2, TBX22, TC2N, TCEAL1, TCEAL3, TCEAL9, TCEANC2, TCF15, TCF19, TCF4, TCF7, TCHH, TCIM, TCIRG1, TCL1A, TCN2,
TCOF1, TCP11, TCP11L2, TCTN3, TDG, TDP1, TDRD3, TDRG1, TEDC2, TEK, TEKTIP1, TERB2, TES, TESC, TET1, TET2, TEX101, TEX13B, TEX264, TEX29, TEX35, TEX55, TEX56P, TFAM, TFAMP1,
TFAP2D, TFB1M, TFCP2L1, TFDP2, TFEC, TFF2, TFR2, TFRC, TGFB2, TGFB3, TGFBI, TGFBR3, TGIF1, TGM1, TGM2, TGOLN2, THAP2, THAP5, THAP7, THBD, THBS1, THEM6, THEMIS, THOC2, THOC5,
THOC7, THPO, THRA, THRB, THSD4, THSD7A, THUMPD1, THUMPD2, TIAL1, TIAM2, TIFA, TIGAR, TIGD6, TIGIT, TIMM10, TIMM22, TIMM8B, TIMP2, TINAGL1, TINF2, TIPE3, TJAP1, TKTL2, TLCD1, TLCD2,
TLCD3A, TLE3, TLL1, TLN1, TLNRD1, TLR10, TLX2, TLX3, TM2D2, TM4SF1, TM7SF2, TM9SF2, TM9SF4, TMBIM6, TMC4, TMC6, TMC8, TMCO5A, TMED10, TMED11P, TMEM105, TMEM106B, TMEM120B, TMEM129, TMEM131,
TMEM135, TMEM141, TMEM150B, TMEM156, TMEM161B, TMEM164, TMEM171, TMEM175, TMEM176B, TMEM184B, TMEM187, TMEM191A, TMEM209, TMEM212, TMEM217, TMEM232, TMEM237, TMEM245, TMEM253, TMEM270, TMEM39A, TMEM41A, TMEM41B, TMEM44, TMEM45A,
TMEM45B, TMEM51, TMEM52B, TMEM59L, TMEM69, TMEM87B, TMEM8B, TMEM91, TMEM95, TMIGD1, TMOD2, TMPPE, TMPRSS11BNL, TMPRSS11F, TMPRSS13, TMPRSS2, TMPRSS4, TMSB4X, TMSB4XP8, TNC, TNF, TNFAIP2, TNFAIP3, TNFAIP6, TNFAIP8,
TNFRSF10A, TNFRSF13B, TNFRSF13C, TNFRSF14, TNFRSF1B, TNFRSF6B, TNFRSF8, TNFSF11, TNFSF12, TNFSF12-TNFSF13, TNFSF15, TNFSF18, TNFSF9, TNIK, TNIP3, TNNC2, TNNI2, TNP1, TNP2, TNR, TNXB, TOGARAM2, TOLLIP, TOMM5, TOMM7,
TOP3B, TOR1AIP1, TOR2A, TOX2, TP53AIP1, TP53RK, TP53TG3, TPBG, TPD52, TPI1, TPK1, TPM4, TPRX1, TPSB2, TPTEP1, TRA2A, TRABD, TRAF5, TRAIP, TRAPPC14, TRAPPC4, TRAPPC9, TRARG1, TRDN, TREH,
TREML4, TRH, TRIM14, TRIM16, TRIM17, TRIM2, TRIM26, TRIM28, TRIM29, TRIM32, TRIM35, TRIM37, TRIM38, TRIM39, TRIM39-RPP21, TRIM4, TRIM40, TRIM5, TRIM63, TRIM7, TRIM73, TRIM74, TRIM9, TRIO, TRIOBP,
TRIP10, TRIP11, TRIP12, TRIP6, TRMT10A, TRMT112, TRPC2, TRPC6, TRPM7, TRPT1, TRPV3, TRRAP, TSBP1, TSFM, TSHZ2, TSKS, TSKU, TSLIG3A, TSLP, TSNAX, TSNAX-DISC1, TSPAN12, TSPAN19, TSPAN31, TSPAN9,
TSPEAR-AS1, TSPO2, TSPOAP1, TSPY4, TSSK1B, TSSK2, TST, TSTD1, TTC19, TTC22, TTC23L, TTC27, TTC28-AS1, TTC39A, TTC7B, TTC8, TTC9B, TTF2, TTI1, TTLL10, TTLL3, TTPA, TTTY18, TTYH2, TUB,
TUBA4A, TUBB3, TUBB6, TUBB8, TUBG1, TUBGCP4, TUSC1, TUSC2, TWF2, TWIST2, TXLNB, TXNDC12, TXNDC17, TXNDC2, TXNDC5, TXNL4B, TXNRD2, TXNRD3, TYW1, TYW1B, TYW3, U2AF1, U2AF1L4, U2SURP, UAP1L1,
UBAP2L, UBE2E1, UBE2L6, UBE2N, UBE2NL, UBE2R2, UBE3B, UBN1, UBQLN3, UBTF, UBXN11, UBXN2B, UCHL3, UCHL5, UCN3, UEVLD, UFL1, UGT1A6, UGT2B10, UGT8, UIMC1, ULK2, UMOD, UMPS, UNC119,
UNC45B, UNC5CL, UNC80, UNG, UNKL, UOX, UPF2, UPP2, UPRT, UQCC5, UQCRC2, UQCRHL, URGCP, URI1, UROS, USB1, USH1C, USP1, USP20, USP21, USP26, USP27X, USP29, USP34, USP44,
USP46, USP48, USP5, UTP11, UTP18, UTP3, UTS2B, VAMP3, VAMP7, VANGL2, VARS1, VAV2, VAX1, VCP, VDAC2, VEGFA, VEGFB, VEGFC, VEPH1, VGLL1, VILL, VIPR1, VIT, VKORC1, VMA21,
VN1R1, VN1R5, VNN1, VPS13B, VPS13D, VPS26B, VPS28, VPS29, VPS33A, VPS4A, VPS72, VRK2, VRK3, VSIG1, VSIR, VSNL1, VTA1, VWA5A, VWA7, VWCE, WARS1, WAS, WASF2, WASHC2A, WASHC5,
WBP4, WDR1, WDR11, WDR27, WDR3, WDR33, WDR37, WDR38, WDR46, WDR47, WDR5, WDR54, WDR70, WDR82, WDR83, WDSUB1, WFDC2, WFDC5, WFDC6, WFDC8, WFDC9, WLS, WNK3, WNT11, WNT16,
WNT2B, WNT3, WNT6, WNT8A, WNT9A, WRAP53, WRAP73, WT1, WTAP, WWTR1, XAB2, XAGE1A, XAGE1B, XAGE2, XCL1, XCL2, XCR1, XIRP2, XKR3, XKR5, XKR6, XKR8, XPC, XPNPEP2, XPNPEP3,
XPR1, XRCC1, XRCC2, XRCC5, YAF2, YAP1, YARS1, YBX1, YBX3P1, YIPF2, YIPF7, YJEFN3, YKT6, YRDC, YTHDC1, YTHDF1, YWHAZ, YY1AP1, ZAN, ZBED10P, ZBED11, ZBED5, ZBED8L, ZBTB12, ZBTB14,
ZBTB16, ZBTB18, ZBTB20, ZBTB32, ZBTB35, ZBTB4, ZBTB42, ZBTB43, ZBTB44, ZBTB7B, ZC3H11D, ZC3H14, ZC3H4, ZCWPW2, ZDHHC6, ZDHHC9, ZEB2, ZFAND2B, ZFAND3, ZFAS1, ZFAT, ZFAT-AS1, ZFC3H1, ZFP2, ZFP3,
ZFP42, ZFP57, ZFP62, ZFP64, ZFP90, ZFPL1, ZFTRAF1, ZFY, ZFYVE27, ZG16B, ZGLP1, ZGRF1, ZHX1, ZIC4, ZKSCAN4, ZKSCAN5, ZMAT1, ZMAT2, ZMAT5, ZMIZ2, ZMYM3, ZMYND11, ZMYND12, ZNF100, ZNF106,
ZNF112, ZNF117, ZNF143, ZNF169, ZNF181, ZNF185, ZNF202, ZNF204P, ZNF223, ZNF226, ZNF233, ZNF252P, ZNF264, ZNF274, ZNF283, ZNF292, ZNF295-AS1, ZNF300P1, ZNF302, ZNF304, ZNF319, ZNF329, ZNF331, ZNF335, ZNF33A,
ZNF33B, ZNF34, ZNF341, ZNF343, ZNF354A, ZNF354B, ZNF37A, ZNF385A, ZNF385B, ZNF385D, ZNF397, ZNF415, ZNF416, ZNF43, ZNF431, ZNF436, ZNF436-AS1, ZNF442, ZNF449, ZNF467, ZNF473, ZNF491, ZNF493, ZNF503-AS2, ZNF506,
ZNF510, ZNF513, ZNF517, ZNF519, ZNF521, ZNF526, ZNF532, ZNF540, ZNF546, ZNF556, ZNF557, ZNF558, ZNF560, ZNF563, ZNF564, ZNF565, ZNF573, ZNF585A, ZNF587, ZNF592, ZNF593, ZNF596, ZNF599, ZNF600, ZNF606,
ZNF608, ZNF618, ZNF619, ZNF622, ZNF627, ZNF652, ZNF653, ZNF669, ZNF670, ZNF670-ZNF695, ZNF672, ZNF676, ZNF677, ZNF688, ZNF71, ZNF710, ZNF737, ZNF76, ZNF767P, ZNF777, ZNF8, ZNF804A, ZNF808, ZNF823, ZNF83,
ZNF879, ZNF883, ZNF98, ZNFX1, ZNHIT1, ZNHIT6, ZPR1, ZRSR2, ZSCAN18, ZSCAN2, ZSCAN23, ZSCAN25, ZSCAN31, ZSCAN4, ZSCAN5B, ZSWIM2, ZSWIM5, ZSWIM6, ZSWIM7, ZUP1, ZYG11B, ZYX
